Relations of Homo sapiens EIF4E in curated interaction databases, through Pathway Commons

EIF4E interacts with AATF (BioGRID) [PMID 31363146]; ACVRL1 (BioGRID) [PMID 25915158]; AGO2 (IntAct/BioGRID) [PMID 20395958, 35831314]; AHCY (BioGRID) [PMID 35831314]; AHSA1 (BioGRID) [PMID 22863883]; ANGEL1 (IntAct/BioGRID) [PMID 24981860, 26186194, 28514442, 33961781]; APP (BioGRID) [PMID 21832049]; ASS1 (BioGRID) [PMID 22863883]; ASXL1 (BioGRID) [PMID 36180891]; ASXL2 (BioGRID) [PMID 36180891]; ASXL3 (BioGRID) [PMID 36180891]; ATG13 (BioGRID) [PMID 35271311]; ATG4B (BioGRID) [PMID 35271311]; BAP1 (BioGRID) [PMID 35446349]; BIRC2 (BioGRID) [PMID 28852129]; BIRC3 (BioGRID) [PMID 30948266]; BMI1 (IntAct) [PMID 34316702]; CAPN1 (BioGRID) [PMID 22863883]; CAPRIN1 (BioGRID) [PMID 35271311]; CAPZB (BioGRID) [PMID 35271311]; CASP3 (BioGRID) [PMID 35271311]; CD83 (IntAct/BioGRID) [PMID 21988832]; CDK9 (BioGRID) [PMID 26209609]; CELF1 (BioGRID) [PMID 29395067]; CFTR (IntAct) [PMID 36012204].
EIF4E interacts with CSE1L (IntAct) [PMID 10856257]; CSK (BioGRID) [PMID 26344197]; CTNNB1 (BioGRID) [PMID 30361391]; CYFIP1 (IntAct) [PMID 18805096]; CYLD (BioGRID) [PMID 27591049]; DCC (BioGRID) [PMID 20434207]; DCP1A (BioGRID) [PMID 29395067]; DDRGK1 (BioGRID) [PMID 32807901]; DDX19A (BioGRID) [PMID 26344197]; DDX39B (IntAct) [PMID 19262567]; DDX3X (IntAct) [PMID 18596238, 19262567, 21883093, 22872150]; DDX6 (BioGRID) [PMID 29395067, 35271311, 35831314]; DICER1 (BioGRID) [PMID 35831314]; DPYSL2 (BioGRID) [PMID 35831314]; DRG1 (BioGRID) [PMID 35271311]; DYNC1I1 (BioGRID) [PMID 28718761]; ECPAS (BioGRID) [PMID 26344197]; EDC4 (HPRD) [PMID 16364915]; EFTUD2 (BioGRID) [PMID 28515276]; EIF2A (DIP) [PMID 17284590]; EIF2S1 (IntAct) [PMID 18596238]; EIF2S3 (BioGRID) [PMID 35271311]; EIF3A (IntAct/BioGRID) [PMID 24981860, 30573685]; EIF3B (IntAct/BioGRID) [PMID 16541103, 18423201, 24981860, 30573685, 35271311]; EIF3C (IntAct/BioGRID) [PMID 24981860].
EIF4E interacts with EIF3D (IntAct/BioGRID) [PMID 24981860]; EIF3E (IntAct/BioGRID) [PMID 24981860]; EIF3F (IntAct/BioGRID) [PMID 19615732, 24981860, 30573685]; EIF3G (IntAct/BioGRID) [PMID 24981860, 35271311]; EIF3H (IntAct/BioGRID) [PMID 19615732, 24981860]; EIF3I (IntAct/BioGRID) [PMID 24981860]; EIF3K (IntAct/BioGRID) [PMID 24981860]; EIF3L (IntAct/BioGRID) [PMID 24981860]; EIF3M (IntAct/BioGRID) [PMID 24981860]; EIF4A1 (IntAct/BioGRID) [PMID 16648488, 17353931, 22586265, 24981860, 28514442, 29395067 and 3 more]; EIF4A2 (IntAct/BioGRID) [PMID 17353931, 24981860, 29395067]; EIF4B (HPRD) [PMID 2016328]; EIF4E1B (BioGRID) [PMID 33961781]; EIF4E2 (BioGRID) [PMID 35831314]; EIF4EBP1 (BIND/IntAct/DIP/BioGRID/HPRD) [PMID 7651417, 7935836, 10022874, 10364159, 10394359, 10405182 and 43 more]; EIF4EBP2 (IntAct/DIP/BioGRID/HPRD) [PMID 7651417, 7935836, 15153109, 20347422, 24207126, 24722188 and 8 more]; EIF4EBP3 (IntAct/BioGRID/HPRD) [PMID 9593750, 12482586, 15153109, 24722188, 25416956, 32296183 and 1 more]; EIF4ENIF1 (IntAct/BioGRID) [PMID 10856257, 16467844, 19060904, 24722188, 24981860, 25416956 and 7 more]; EIF4G1 (BIND/IntAct/DIP/BioGRID/HPRD) [PMID 7651417, 9418880, 9878069, 10600798, 10753870, 15153109 and 28 more]; EIF4G2 (BioGRID/HPRD) [PMID 10394359, 35831314, 37449412]; EIF4G3 (BIND/IntAct/DIP/BioGRID/HPRD) [PMID 9418880, 20212144, 21191102, 24981860, 26186194, 26344197 and 2 more]; EIF4H (BioGRID) [PMID 22939629]; EIF5 (IntAct/BioGRID) [PMID 18596238, 35271311]; EIF6 (BioGRID) [PMID 22863883]; ELAVL1 (BioGRID) [PMID 29931370].
EIF4E interacts with EMX2 (IntAct/HPRD) [PMID 15247416]; ESR1 (IntAct/BioGRID) [PMID 31527615]; ESR2 (BioGRID) [PMID 29509190]; FLNB (BioGRID) [PMID 35831314]; FMR1 (BioGRID) [PMID 30361391]; G3BP1 (IntAct/BioGRID) [PMID 18005740, 29395067]; GARS1 (BioGRID) [PMID 35831314]; GART (BioGRID) [PMID 35831314]; GEMIN5 (IntAct/BioGRID) [PMID 16739988]; GIGYF1 (IntAct) [PMID 28698298]; GIGYF2 (IntAct) [PMID 28698298]; GSPT1 (BioGRID) [PMID 35271311]; HAX1 (HPRD) [PMID 10856257]; HIF1AN (IntAct/BioGRID) [PMID 26972000]; HNF4A (BIND) [PMID 14988562]; HNRNPA1 (IntAct) [PMID 19262567]; HNRNPA3 (BioGRID) [PMID 35831314]; HNRNPDL (BioGRID) [PMID 35831314]; HNRNPH1 (BioGRID) [PMID 35831314]; HSPA9 (BioGRID) [PMID 22863883, 35831314]; HSPB2 (BioGRID) [PMID 20101233]; HSPD1 (BioGRID) [PMID 22863883]; HSPH1 (BioGRID) [PMID 35831314]; IGF2BP3 (BioGRID) [PMID 35031058]; INTS6 (IntAct) [PMID 17469741].
EIF4E interacts with IRS1 (IntAct) [PMID 23770097]; ITGA4 (BioGRID) [PMID 22623428]; KANK2 (IntAct/BioGRID) [PMID 24722188, 25416956, 32296183]; KAT6A (BioGRID) [PMID 36180891]; KPNB1 (IntAct) [PMID 10856257]; KRT18 (BioGRID) [PMID 35831314]; LIMD1 (BioGRID) [PMID 35831314]; LRPPRC (IntAct) [PMID 19262567]; LRRK2 (IntAct) [PMID 31046837]; LSM14A (BioGRID) [PMID 35271311]; MAPKAPK5 (HPRD) [PMID 9628874]; MAPT (IntAct) [PMID 26269332, 35063084]; METAP2 (BioGRID) [PMID 35271311]; METTL3 (BioGRID) [PMID 30232453]; MEX3D (HPRD) [PMID 16364915]; MKNK1 (BIND/IntAct/BioGRID/HPRD) [PMID 9878069, 10022874, 16111636]; MKNK2 (HPRD) [PMID 9155017]; MTOR (IntAct/BioGRID) [PMID 18423201]; NANS (BioGRID) [PMID 22863883]; NCBP1 (IntAct/DIP/BioGRID) [PMID 23665581, 35831314]; NCBP2 (BioGRID) [PMID 35831314]; NFKBIZ (BioGRID) [PMID 29471506]; NFX1 (BioGRID) [PMID 31059266]; NTRK1 (BioGRID) [PMID 25921289]; NXF1 (IntAct) [PMID 19262567].
EIF4E interacts with ONECUT1 (BIND) [PMID 14988562]; OTUD6B (BioGRID) [PMID 27864334]; PABPC1 (IntAct/DIP/BioGRID/HPRD) [PMID 16364915, 17284590, 23665581, 26344197, 29395067]; PABPC3 (BioGRID) [PMID 26344197]; PABPC4 (BioGRID) [PMID 26344197]; PAK2 (IntAct) [PMID 17353931]; PATL1 (BioGRID) [PMID 29395067]; PDXK (BioGRID) [PMID 26344197]; PDZD8 (BioGRID) [PMID 35271311]; PEPD (BioGRID) [PMID 22863883]; PIH1D1 (BioGRID) [PMID 28515276]; PLEKHA4 (BioGRID) [PMID 31091453]; PLPBP (BioGRID) [PMID 22863883]; PML (IntAct/BioGRID/HPRD) [PMID 11500381, 11575918, 12167712, 12438698, 19262567]; POLA2 (BioGRID) [PMID 35831314]; POTEF (BioGRID) [PMID 33961781]; PPP2CA (IntAct) [PMID 20927323]; PRDM4 (IntAct/BioGRID) [PMID 21988832]; PRDX4 (BioGRID) [PMID 35831314]; PRKCA (HPRD) [PMID 8662663]; PRKCB (HPRD) [PMID 8662663]; PRKCG (HPRD) [PMID 8662663]; PRKN (BioGRID) [PMID 35256949]; PSMA4 (BioGRID) [PMID 35831314]; PSMC1 (BioGRID) [PMID 35831314].
EIF4E interacts with PSMC3 (BioGRID) [PMID 35831314]; PSMD11 (BioGRID) [PMID 35831314]; PSMD2 (BioGRID) [PMID 35831314]; PSMD6 (BioGRID) [PMID 35831314]; PSPC1 (BioGRID) [PMID 35271311]; PTEN (BioGRID) [PMID 31685992]; PYHIN1 (BioGRID) [PMID 28077445]; RAB1A (BioGRID) [PMID 35831314]; RACK1 (BioGRID) [PMID 35271311]; RAF1 (IntAct) [PMID 37045861]; RBM4 (IntAct/DIP) [PMID 17284590]; RBM42 (BioGRID) [PMID 35271311]; RBM8A (BioGRID) [PMID 35271311]; RBX1 (BioGRID) [PMID 35831314]; RECQL4 (BioGRID) [PMID 29229926]; RNF113A (BioGRID) [PMID 35819319]; RNF123 (BioGRID) [PMID 29676528]; RNMT (BioGRID) [PMID 35831314]; RPL5 (BioGRID) [PMID 35271311]; RPS16 (BioGRID) [PMID 35271311]; RPS27L (IntAct/BioGRID) [PMID 24981860]; RPS6 (IntAct/DIP) [PMID 18423201, 18955708]; RPS6KB1 (IntAct/BioGRID) [PMID 18423201]; RPTOR (BioGRID) [PMID 16798736]; RRAGC (BioGRID) [PMID 35831314].
EIF4E interacts with SLC16A11 (IntAct) [PMID 28666119]; SMYD2 (IntAct) [PMID 17353931]; SNW1 (BioGRID) [PMID 35831314]; SRP68 (BioGRID) [PMID 35271311]; SRP72 (BioGRID) [PMID 35271311]; SRSF3 (BioGRID) [PMID 27381497]; STAU1 (BioGRID) [PMID 36232890]; STUB1 (BioGRID) [PMID 16720573, 28852129]; SUMO1 (IntAct) [PMID 20224576]; TDO2 (IntAct/BioGRID) [PMID 24722188, 25416956]; TIPARP (BioGRID) [PMID 35439318]; TMF1 (BIND) [PMID 16111636]; TRAF6 (IntAct) [PMID 17353931]; TRIM22 (BioGRID) [PMID 22509910]; TRIM27 (IntAct/BioGRID) [PMID 24722188, 25416956, 31515488]; TRIM67 (BioGRID) [PMID 36215168]; TYMP (BioGRID) [PMID 22863883]; UBFD1 (BioGRID) [PMID 26344197]; UBXN11 (IntAct/BioGRID) [PMID 24722188, 25416956]; UPF1 (IntAct/DIP) [PMID 23665581]; VCAM1 (IntAct) [PMID 22623428]; VCL (BIND) [PMID 15163412]; WDR3 (BioGRID) [PMID 35271311]; WDR5 (BioGRID) [PMID 33022573]; YTHDF2 (BioGRID) [PMID 29395067].
EIF4E interacts with ZFP36 (BioGRID) [PMID 29395067]; ZNF638 (BioGRID) [PMID 35831314]; ZRANB1 (BioGRID) [PMID 35944360].
EIF4E is in a complex with CYFIP1 (IntAct) [PMID 14681455, 18805096, 26013047]; EIF4A1 (IntAct/CORUM) [PMID 9878069, 14681455, 17097148, 18651095, 19239892, 29169064]; EIF4A2 (IntAct) [PMID 14681455, 17097148, 18651095, 19239892, 29169064]; EIF4G1 (IntAct/CORUM) [PMID 9878069, 14681455, 17097148, 18651095, 19239892, 29169064]; EIF4G3 (IntAct) [PMID 14681455, 17097148, 18651095, 19239892, 29169064]; FMR1 (IntAct) [PMID 14681455, 18805096, 26013047]; MKNK1 (CORUM) [PMID 9878069].